cerebellar Golgi cell to granule cell synapse
Mus musculus, Gene Ontology annotations

A synapse formed by a cerebellar Golgi cell synapsing on to a cerebellar granule cell.

Identifier: GO:0099192
Parent terms: is a synapse
Aspect: cellular component
Evidence codes: EXP inferred from experiment; IDA direct assay; IEA electronic annotation; ISO sequence orthology

Genes annotated directly (2):
- Nbea (neurobeachin): is active in, ISO; IEA
- Gabra6 (gamma-aminobutyric acid type A receptor subunit alpha 6): is active in, EXP PMID:26134650; IDA PMID:26134650; ISO
